Organism: Rattus norvegicus
Source: Rat Genome Database, Mammalian Phenotype annotations

Genes whose perturbation gives this phenotype (4):
- Adcy3 (adenylate cyclase 3): PMID:39632398
- Nlgn3 (neuroligin 3): PMID:24773431
- Prkar1b (protein kinase cAMP-dependent type I regulatory subunit beta): PMID:33479380
- Shank2 (SH3 and multiple ankyrin repeat domains 2): PMID:29970986

Phenotype: increased vertical activity
greater than average time spent jumping or rearing
Identifier: MP:0002574
Synonyms: increased rearing; increased reconnoitering behavior; increased reconnoitering behaviour
Parent terms: is a hyperactivity; is a abnormal vertical activity
